# cuticle

Organism: Homo sapiens
Source: Harmonizome dataset GeneRIF Biological Term Annotations
Set type: biological term
Association: gene-biological term associations from literature-supported statements describing functions of genes
Measurement: association by literature curation

Exoskeleton or shell, including those of mollusks, turtles, insects and crustaceans. (BRENDA Tissue and Enzyme Source Ontology, BTO_0004659)

Genes (8):
DVL1, KRTAP24-1, CTNNB1, PPP2R3A, GJA1, PTGIR, WNT1, NKD1
